BCL9 (Homo sapiens): relations recorded in MSigDB transcription factor motif sets

BCL9 has its expression controlled by ESRRA; FOXC1; FOXF2; FOXO4; GATA1; GFI1; HNF1A; HSF1; HSF2; LEF1; MAZ; MEIS1; MTF1; MYC; MYOD1; NF1; NR1H4; NR3C1; PBX1; POU3F2; RORA; RREB1; SRY; STAT5A; STAT5B.
BCL9 has its expression controlled by TCF3; VDR; ZNF384.